Set: ICD10 phlebitis/thrombophlebitis I80
Species: Homo sapiens
Database: Enrichr library UK Biobank GWAS v1
Set type: genes mapped to variants associated with a trait
Resource: https://www.ukbiobank.ac.uk/tag/gwas/

Genes (11):
ATP1B1 F11 F2 F5 FGA HS3ST2 MMP24 OBP2B PROCR SURF6 TSPAN15
